Organism: Homo sapiens
Source: Enrichr library BioPlanet 2019
Set type: genes taking part in a curated pathway
Resource: https://tripod.nih.gov/bioplanet/

Genes (319):
AGER, AIM2, APP, ART1, ATF1, ATF2, ATG12, ATG5, BCL2, BCL2L1, BIRC2, BIRC3, BTK, C1QA, C1QB, C1QC, C1R, C1S, C2, C3, C4A, C4B, C4BPA, C4BPB, C5,
C6, C7, C8A, C8B, C8G, C9, CAPZA1, CAPZA2, CARD9, CASP1, CASP10, CASP2, CASP4, CASP8, CASP9, CCR2, CCR6, CD14, CD180, CD4, CD46, CD55, CDK1, CFB, CFD,
CFH, CFHR3, CFI, CHUK, CNPY3, CR1, CREB1, CREBBP, CRP, CTSB, CTSK, CTSL, CTSS, CYLD, DDOST, DEFA1, DEFA3, DEFA4, DEFA5, DEFA6, DEFB1, DEFB103A, DEFB104A, DEFB105A, DEFB106A,
DEFB107A, DEFB108B, DEFB110, DEFB112, DEFB113, DEFB114, DEFB115, DEFB116, DEFB117, DEFB118, DEFB119, DEFB121, DEFB123, DEFB124, DEFB125, DEFB126, DEFB127, DEFB128, DEFB129, DEFB130A, DEFB131A, DEFB132, DEFB133, DEFB134, DEFB135,
DEFB136, DEFB4A, DHX58, DNM1, DNM2, DNM3, DUSP3, DUSP4, DUSP6, DUSP7, ECSIT, EEA1, ELK1, EP300, FADD, FOS, HERC5, HMGB1, HSP90AB1, HSP90B1, IFIH1, IFNA1, IFNA10, IFNA14, IFNA16,
IFNA17, IFNA2, IFNA21, IFNA4, IFNA5, IFNA6, IFNA7, IFNA8, IFNB1, IGHG1, IGHG2, IGHG3, IGHG4, IGHV1-46, IGHV3-23, IGHV7-81, IGKC, IGKV1-39, IGKV1-5, IGKV1D-16, IGKV2-30, IGKV3-11, IGKV3-15, IGKV3-20, IGKV3-7,
IGKV4-1, IGKV5-2, IGLC1, IGLC2, IGLC3, IGLC6, IGLC7, IGLV1-36, IGLV1-40, IGLV1-44, IGLV1-51, IGLV10-54, IGLV11-55, IGLV2-11, IGLV2-18, IGLV2-23, IGLV2-33, IGLV3-12, IGLV3-16, IGLV3-22, IGLV3-25, IGLV3-27, IGLV4-3, IGLV4-60, IGLV4-69,
IGLV5-37, IGLV5-45, IGLV7-43, IGLV7-46, IGLV8-61, IKBKB, IKBKE, IKBKG, IRAK1, IRAK2, IRAK3, IRAK4, IRF1, IRF2, IRF3, IRF7, ISG15, ITCH, JUN, LBP, LGALS3, LGMN, LY86, LY96, MAP2K1,
MAP2K2, MAP2K3, MAP2K4, MAP2K6, MAP2K7, MAP3K1, MAP3K7, MAPK1, MAPK10, MAPK11, MAPK12, MAPK13, MAPK14, MAPK3, MAPK7, MAPK8, MAPK9, MAPKAPK2, MAPKAPK3, MASP1, MASP2, MAVS, MBL2, MEF2A, MEF2C,
MEFV, MYD88, NFKB1, NFKB2, NFKBIA, NFKBIB, NLRC4, NLRC5, NLRP1, NLRP3, NLRX1, NOD1, NOD2, OTUD5, P2RX7, PANX1, PCBP2, PELI1, PELI2, PELI3, PIK3C3, PIK3R4, PIN1, PLCG2, PPP2CA,
PPP2CB, PPP2R1A, PPP2R1B, PPP2R5D, PRKCSH, PROS1, PRSS2, PRSS3, PSTPIP1, PYCARD, RBSN, RELA, RIGI, RIPK1, RIPK2, RIPK3, RNF125, RNF135, RPS27A, RPS6KA1, RPS6KA2, RPS6KA3, RPS6KA5, S100A12, S100B,
SAA1, SIGIRR, SIKE1, SUGT1, TAB1, TAB2, TAB3, TANK, TAX1BP1, TBK1, TICAM1, TICAM2, TIRAP, TKFC, TLR1, TLR10, TLR2, TLR3, TLR4, TLR5, TLR6, TLR7, TLR8, TLR9, TNFAIP3,
TRAF2, TRAF3, TRAF6, TRIM25, TXN, TXNIP, UBA52, UBA7, UBB, UBC, UBE2D1, UBE2D2, UBE2D3, UBE2K, UBE2L6, UBE2N, UBE2V1, UNC93B1, ZBP1

Gene list: Innate immune system
